Organism: Homo sapiens
Source: Enrichr library Rummagene kinases
Set type: gene sets mined from supplementary tables of open-access papers
Resource: https://rummagene.com/

Genes (523):
ABCB11, ABCB6, ABCG5, ABCG8, ACADL, ACBD7, ACCS, ACOT12, ACOT4, ACP5, ACSL5, ACSM5, ACSS1, ACSS3, ACTL10, ACTRT3, ADH1A, ADH1B, ADH1C, ADH4, ADRB2, AFP, AGXT, AKNA, AKR7A2,
AKR7A3, AKR7L, ALB, ALDH1A1, ALDH1L1, ALDH1L2, ALDH7A1, ALDH8A1, ALDOC, AMBP, AMT, ANGPTL6, ANKS4B, AOX1, APCS, APOA1, APOA2, APOA5, APOBEC3B, APOBEC3D, APOBEC3F, APOBEC3G, APOBEC3H, APOC1, APOC2,
APOC3, APOC4, APOL1, APOL2, APOL3, APOL4, APOM, AQP1, ARHGEF26, ARL10, ARL14, ART4, ASF1A, ASGR2, ASNS, AXIN2, AZGP1, B3GNT8, BAAT, BAK1, BBS5, BBS7, BCHE, BCL2L10, BCL2L14,
BCL2L15, BCL6, BHLHE40, BHMT2, BMP2, BMP8A, BMP8B, BSCL2, BST2, C1QTNF3, C1S, CA14, CABYR, CAD, CALML3, CARD6, CAV2, CBLN3, CCDC112, CCDC170, CCL28, CCNJ, CD14, CD27, CD302,
CD40, CD74, CDC25B, CDO1, CDS1, CENPV, CFAP91, CFH, CGAS, CIART, CIBAR1, CLDN7, CLIP4, CMBL, CMTM3, CMYA5, CNKSR1, CPN2, CRIP3, CRP, CSNK1E, CTHRC1, CYBA, CYP17A1, CYP1A1,
CYP27A1, CYP2D6, CYP2D7, CYP4A11, CYP4A22, CYP7A1, CYP7B1, DAO, DEF6, DEPDC7, DERL3, DGLUCY, DHDH, DKK3, DKK4, DLK2, DMGDH, DMRTA1, DNAJC4, DQX1, DYDC1, DYNLT5, DYRK1B, EHHADH, EID3,
ELOVL3, ENO3, ENPP5, ENPP7, EPCAM, ERO1B, F13B, F2, F2RL2, FABP1, FAM111A, FAM124B, FAM169A, FAM221A, FASLG, FASN, FBLL1, FBXL2, FBXO27, FCHSD1, FES, FGG, FGL2, FITM1, FKBP11,
FMO3, FN1, FNDC4, FRAT1, FUOM, FUT4, FUZ, FXYD1, FZD8, G0S2, GATM, GBP1, GBP2, GBP3, GCA, GCKR, GDF15, GLRX, GLS, GLUL, GNB4, GPR180, GPR75, GPT, GPX2,
GPX7, GSTM1, GSTM3, GSTM5, GTSF1, GUCY1B1, H2AC25, H2AC4, H2AC8, H2BC5, H4C1, H4C11, H4C12, H4C13, H4C14, H4C15, H4C16, H4C2, H4C3, H4C4, H4C5, H4C6, H4C8, H4C9, HDGFL3,
HMGCS2, HNF4A, HP, HPDL, HPGD, HPR, HPX, HSD17B14, HSPA1B, HSPB6, HSPB9, HTR2B, HYAL1, HYI, ICAM1, IFI27, IFI27L1, IFI27L2, IFITM1, IFITM3, IFNGR2, IFNLR1, IGF1, IGFBP4, INHBC,
INHBE, INPP5B, INTU, IRAK1BP1, IRF7, ITIH2, ITIH3, ITIH4, IVD, JAML, KCNJ8, KCTD14, KHNYN, KLF4, KLHDC8B, KLHDC9, KLKB1, KRT222, KRTCAP3, LAG3, LBP, LDHB, LDHC, LGALS2, LGALS3,
LGALS4, LIME1, LIPG, LRFN4, LRIF1, LXN, LY6G5C, LY75, LY75-CD302, MAFB, MAP10, MAT1A, MAT2B, MBL2, MCHR1, MDK, MFSD2A, MIF, MINDY1, MKRN3, MLIP, MORN4, MT1X, MT2A, MTERF1,
MTHFD2, MTHFS, MUC13, MYO18B, MYOM1, NAGA, NAGS, NAPRT, NETO2, NHERF2, NHLRC1, NKAPL, NKD1, NMRAL1, NPM3, NQO1, NRSN2, NSUN7, NT5C3B, NT5E, NUDT12, NUDT19, NXPE3, OAS2, OAT,
OCIAD2, ODAM, ORM1, ORM2, OSBPL9, OSCP1, OXT, P2RX7, P4HTM, PAH, PALMD, PDZK1, PDZK1IP1, PDZK1P1, PHF10, PHYHD1, PIPOX, PISD, PKDCC, PLA2G12B, PLEK, PLEK2, PLIN4, PLLP, PLOD2,
PMAIP1, PON1, PON3, PPM1E, PPP1R14D, PPP1R36, PPP1R3C, PRAP1, PRCP, PSMG3, PTGDR2, PTGR1, PZP, RAB25, RAB3D, RANBP3L, RARRES2, RASL11B, RBM4, RCAN3, REC8, RHOBTB3, RNF135, RPL39L, RTP3,
RTP4, S100A16, SAA4, SCIMP, SCLT1, SDR42E1, SDS, SELENBP1, SELENOW, SERP2, SERPINA11, SERPINA3, SERPINC1, SERPINE1, SERPINF1, SFN, SGCB, SH3BGRL3, SH3RF2, SH3YL1, SHISAL2A, SLC10A5, SLC13A5, SLC16A11, SLC16A5,
SLC17A1, SLC17A2, SLC1A4, SLC22A10, SLC22A25, SLC22A3, SLC22A9, SLC25A24, SLC25A36, SLC2A10, SLC2A2, SLC30A10, SLC38A4, SLC46A1, SLC46A3, SLC47A1, SLC47A2, SLC9B2, SLCO4C1, SLFN12, SLFN12L, SNORC, SNX7, SP100, SP140,
SP140L, SPAG8, SPARCL1, SPINK1, SPINT2, SPP1, SRI, ST8SIA3, STEAP2, SUSD3, SYNE4, TACSTD2, TAPBPL, TAT, TDO2, TERT, TF, TFCP2, THPO, THRSP, TINAGL1, TLDC2, TMEM106A, TMEM107, TMEM139,
TMEM171, TMEM176A, TMEM176B, TMEM220, TMEM97, TNFSF4, TP53I13, TPTEP2-CSNK1E, TRAIP, TREX1, TRIM38, TRIM59, TRPC1, TSPAN13, TSTD1, TTC23, TUBA3C, TUBA3D, TUBA4A, TUSC1, TYMP, UBXN2B, UCP2, UGT2B10, UGT2B11,
UGT2B15, UGT2B17, UGT2B28, UGT2B4, UGT2B7, ULBP1, ULBP2, ULBP3, UPB1, USP44, VAMP5, VAMP8, VEGFB, VNN1, XAF1, ZC2HC1A, ZDHHC13, ZFP28, ZFP37, ZFP82, ZNF160, ZNF267, ZNF296, ZNF334, ZNF347,
ZNF35, ZNF354A, ZNF382, ZNF426, ZNF471, ZNF486, ZNF493, ZNF506, ZNF582, ZNF583, ZNF600, ZNF655, ZNF665, ZNF670, ZNF679, ZNF722, ZNF735, ZNF8, ZNF836, ZNF841, ZNF879, ZNF880, ZYG11A

Set: PMC7762459-aging-12-104047-s002.xlsx-Table S1C - DM genes-Supplemental Table 1C Differential Methylated DM Genes DMPK
Study: PMC7762459
